Phenotype: abnormal actin cable morphology
Species: Schizosaccharomyces pombe
Database: PomBase single-locus phenotype annotations
Description: A physical cellular phenotype observed in the vegetative growth phase of the life cycle in which the size, shape, or structure of actin cables is abnormal. Actin cables are parallel actin filament bundles nucleated by formin, and are the most common form of actin filament bundles found in yeasts.
Identifier: FYPO:0002031
Synonyms: abnormal actin cable morphology during vegetative growth; abnormal formin-nucleated actin cable morphology; disorganized actin cables
Parent terms: is a abnormal actin cytoskeleton morphology during vegetative growth
Child terms with annotated genes: abnormal actin cable morphology during mitosis (2); short actin cables (2); thick actin cables (6); long actin cables (2); thin actin cables (1)

Genes whose perturbation gives this phenotype (3):
- adf1 (cofilin): adf1-1 (amino_acid_mutation, Not assayed or wild type, microscopy) PMID:16467379
- cdc8 (tropomyosin): cdc8+ (wild_type, Overexpression, microscopy) PMID:16467379
- eng2 (endo-1,3(4)-beta-glucanase): eng2+ (wild_type, Overexpression, microscopy) PMID:25040903

Further genes annotated to more specific terms (12):
ain1, bud6, cdc12, erg25, fim1, gmf1, myo51, myo52, rng2, sec3, skb15, sty1
